Organism: Homo sapiens
Source: miEAA, miRWalk GO mature

microRNAs (13):
- hsa-miR-484
- hsa-miR-1-3p
- hsa-miR-423-3p
- hsa-miR-335-5p
- hsa-miR-215-5p
- hsa-miR-192-5p
- hsa-miR-24-3p
- hsa-let-7b-5p
- hsa-miR-320a-3p
- hsa-miR-124-3p
- hsa-miR-375-3p
- hsa-miR-26b-5p
- hsa-miR-197-3p

microRNA set: GO0070382 exocytic vesicle
